GO term: import into nucleus
Species: Mus musculus
Database: Gene Ontology annotations
Description: The directed movement of substances into the nucleus.
Identifier: GO:0051170
Synonyms: nuclear import; nuclear translocation
Parent terms: is a nucleocytoplasmic transport
Child terms with annotated genes: RNA import into nucleus (6); protein import into nucleus (123)
Aspect: biological process
Evidence codes: IEA electronic annotation; IMP mutant phenotype; ISO sequence orthology; ISS sequence or structural similarity

Genes annotated directly (6):
- Cdan1 (codanin 1): involved in, ISS
- Cdkn1a (cyclin dependent kinase inhibitor 1A): involved in, IEA; ISO
- Fchsd1 (FCH and double SH3 domains 1): acts upstream of or within, IMP PMID:34168078
- Hnrnpa1 (heterogeneous nuclear ribonucleoprotein A1): involved in, ISS; IEA
- Hspa12a (heat shock protein family A (Hsp70) member 12A): acts upstream of or within, IMP (occurs in macrophage) PMID:30455376
- Ube2i (ubiquitin-conjugating enzyme E2I): involved in, IEA; ISO

Further genes annotated to more specific terms (122):
- 1700009N14Rik (RIKEN cDNA 1700009N14 gene)
- Abra (actin-binding Rho activating protein)
- Adar (adenosine deaminase, RNA-specific)
- Agap3 (ArfGAP with GTPase domain, ankyrin repeat and PH domain 3)
- Agt (angiotensinogen)
- Akirin2 (akirin 2)
- Akt1 (Akt serine/threonine kinase 1)
- Appl1 (adaptor protein, phosphotyrosine interaction, PH domain and leucine zipper containing 1)
- Appl2 (adaptor protein, phosphotyrosine interaction, PH domain and leucine zipper containing 2)
- Atf2 (activating transcription factor 2)
- Bcl3 (B cell leukemia/lymphoma 3)
- Bmal1 (basic helix-loop-helix ARNT like 1)
- Cfl1 (cofilin 1, non-muscle)
- Cry2 (cryptochrome circadian regulator 2)
- Cwh43 (cell wall biogenesis 43 C-terminal homolog)
- Ddx5 (DEAD box helicase 5)
- Ddx56 (DEAD box helicase 56)
- Drd1 (dopamine receptor D1)
- Dyrk1a (dual-specificity tyrosine phosphorylation regulated kinase 1a)
- E2f3 (E2F transcription factor 3)
- Eif4enif1 (eukaryotic translation initiation factor 4E nuclear import factor 1)
- Elavl1 (ELAV like RNA binding protein 1)
- Fam53a (family with sequence similarity 53, member A)
- Fam53b (family with sequence similarity 53, member B)
- Fam53c (family with sequence similarity 53, member C)
- Fgf9 (fibroblast growth factor 9)
- Gckr (glucokinase regulatory protein)
- Gpn1 (GPN-loop GTPase 1)
- Gpn3 (GPN-loop GTPase 3)
- Heatr3 (HEAT repeat containing 3)
- Hikeshi (heat shock protein nuclear import factor)
- Hspa8 (heat shock protein family A (Hsp70) member 8)
- Il33 (interleukin 33)
- Ing1 (inhibitor of growth family, member 1)
- Insig1 (insulin induced gene 1)
- Insig2 (insulin induced gene 2)
- Ipo11 (importin 11)
- Ipo13 (importin 13)
- Ipo4 (importin 4)
- Ipo5 (importin 5)
- Ipo7 (importin 7)
- Ipo8 (importin 8)
- Ipo9 (importin 9)
- Kcnq2 (potassium voltage-gated channel, subfamily Q, member 2)
- Kcnq3 (potassium voltage-gated channel, subfamily Q, member 3)
- Kpna1 (karyopherin subunit alpha 1)
- Kpna2 (karyopherin subunit alpha 2)
- Kpna3 (karyopherin subunit alpha 3)
- Kpna4 (karyopherin subunit alpha 4)
- Kpna6 (karyopherin subunit alpha 6)
- Kpna7 (karyopherin subunit alpha 7)
- Kpnb1 (karyopherin subunit beta 1)
- Lmna (lamin A)
- Lrrk2 (leucine-rich repeat kinase 2)
- Mbtps1 (membrane-bound transcription factor peptidase, site 1)
- Mbtps2 (membrane-bound transcription factor peptidase, site 2)
- Med1 (mediator complex subunit 1)
- Mmp12 (matrix metallopeptidase 12)
- Nfatc3 (nuclear factor of activated T cells, cytoplasmic, calcineurin dependent 3)
- Nfkbia (nuclear factor of kappa light polypeptide gene enhancer in B cells inhibitor, alpha)
- Nos3 (nitric oxide synthase 3, endothelial cell)
- Notch1 (notch 1)
- Npm1 (nucleophosmin 1)
- Nr4a1 (nuclear receptor subfamily 4, group A, member 1)
- Nup107 (nucleoporin 107)
- Nup133 (nucleoporin 133)
- Nup153 (nucleoporin 153)
- Nup155 (nucleoporin 155)
- Nup160 (nucleoporin 160)
- Nup188 (nucleoporin 188)
- Nup214 (nucleoporin 214)
- Nup35 (nucleoporin 35)
- Nup50 (nucleoporin 50)
- Nup54 (nucleoporin 54)
- Nup62 (nucleoporin 62)
- Nup62cl (nucleoporin 62 C-terminal like)
- Nup85 (nucleoporin 85)
- Nup88 (nucleoporin 88)
- Nup93 (nucleoporin 93)
- Nup98 (nucleoporin 98)
- Nutf2 (nuclear transport factor 2)
- Pck1 (phosphoenolpyruvate carboxykinase 1, cytosolic)
- Phb2 (prohibitin 2)
- Phip (pleckstrin homology domain interacting protein)
- Pik3r1 (phosphoinositide-3-kinase regulatory subunit 1)
- Pml (promyelocytic leukemia)
- Pola2 (polymerase (DNA directed), alpha 2)
- Pom121 (nuclear pore membrane protein 121)
- Pom121l2 (POM121 transmembrane nucleoporin like 2)
- Ppp3ca (protein phosphatase 3, catalytic subunit, alpha isoform)
- Ppp3r1 (protein phosphatase 3, regulatory subunit B, alpha isoform (calcineurin B, type I))
- Prickle1 (prickle planar cell polarity protein 1)
- Pttg1ip (pituitary tumor-transforming 1 interacting protein)
- Pttg1ip2 (PTTG1IP family member 2)
- Ran (RAN, member RAS oncogene family)
- Ranbp2 (RAN binding protein 2)
- Ranbp6 (RAN binding protein 6)
- Rasl2-9 (RAS-like, family 2, locus 9)
- Rpain (RPA interacting protein)
- Sec13 (SEC13 homolog, nuclear pore and COPII coat complex component)
- Sirt6 (sirtuin 6)
- Six2 (sine oculis-related homeobox 2)
- Six3 (sine oculis-related homeobox 3)
- Snupn (snurportin 1)
- Spg11 (SPG11, spatacsin vesicle trafficking associated)
- Sprn (shadow of prion protein)
- Sqstm1 (sequestosome 1)
- Stat3 (signal transducer and activator of transcription 3)
- Stk3 (serine/threonine kinase 3)
- Stk4 (serine/threonine kinase 4)
- Syk (spleen tyrosine kinase)
- Tbk1 (TANK-binding kinase 1)
- Tert (telomerase reverse transcriptase)
- Tmco6 (transmembrane and coiled-coil domains 6)
- Tnpo1 (transportin 1)
- Tnpo2 (transportin 2 (importin 3, karyopherin beta 2b))
- Tnpo3 (transportin 3)
- Tpr (translocated promoter region, nuclear basket protein)
- Traf3ip2 (TRAF3 interacting protein 2)
- Trp53 (transformation related protein 53)
- Tsc2 (TSC complex subunit 2)
- Txnip (thioredoxin interacting protein)
